Organism: Mus musculus
Source: miEAA, NPInter mature

microRNAs (37):
mmu-miR-103-3p, mmu-miR-107-3p, mmu-miR-10a-5p, mmu-miR-10b-5p, mmu-miR-1249-3p, mmu-miR-1251-5p, mmu-miR-135a-5p, mmu-miR-135b-5p, mmu-miR-149-5p, mmu-miR-183-5p, mmu-miR-185-5p, mmu-miR-193a-3p, mmu-miR-200c-3p, mmu-miR-296-5p, mmu-miR-29b-3p, mmu-miR-29c-3p, mmu-miR-3064-5p, mmu-miR-3085-3p, mmu-miR-31-5p, mmu-miR-328-3p, mmu-miR-329-3p, mmu-miR-338-3p, mmu-miR-339-5p, mmu-miR-3473a, mmu-miR-362-5p,
mmu-miR-377-3p, mmu-miR-378a-3p, mmu-miR-423-3p, mmu-miR-429-3p, mmu-miR-5127, mmu-miR-532-5p, mmu-miR-6240, mmu-miR-6353, mmu-miR-6395, mmu-miR-670-3p, mmu-miR-6921-5p, mmu-miR-882

microRNA set: Rnf5
